# protein geranylgeranyltransferase activity

Organism: Canis lupus familiaris
Source: Gene Ontology annotations
Aspect: molecular function
Evidence codes: IEA electronic annotation

Catalysis of the covalent addition of a geranylgeranyl (20-carbon isoprenoid) group via thioether linkages to a cysteine residue at or near the C terminus of a protein.

Genes annotated directly (1):
- PGGT1B (protein geranylgeranyltransferase type I subunit beta): enables, IEA

Further genes annotated to more specific terms (4):
A0A8I3P8V9 PTAR1 RABGGTA RABGGTB

Identifier: GO:0004661
Synonyms: protein-cysteine geranylgeranyltransferase activity
Parent terms: is a protein prenyltransferase activity
Child terms with annotated genes: CAAX-protein geranylgeranyltransferase activity (1); Rab geranylgeranyltransferase activity (4)
